# positive regulation of neuron apoptotic process

Organism: Mus musculus
Source: Gene Ontology annotations
Aspect: biological process
Evidence codes: IBA biological aspect of ancestor; IDA direct assay; IEA electronic annotation; IGI genetic interaction; IMP mutant phenotype; ISO sequence orthology; ISS sequence or structural similarity

Any process that activates or increases the frequency, rate or extent of cell death of neurons by apoptotic process.

Genes annotated directly (34):
- Abl1 (Abl proto-oncogene 1, non-receptor tyrosine kinase): acts upstream of or within, IMP (positively regulates neuron apoptotic process) PMID:20823226 | involved in, ISO; IEA
- Agrn (agrin): acts upstream of or within, IMP (occurs in cranial ganglion; positively regulates neuron apoptotic process) PMID:11312299
- Aimp2 (aminoacyl tRNA synthetase complex-interacting multifunctional protein 2): acts upstream of or within, ISO
- Ascl1 (achaete-scute family bHLH transcription factor 1): acts upstream of or within, IMP PMID:16469766
- Atf4 (activating transcription factor 4): involved in, IMP PMID:21159964
- Atm (ataxia telangiectasia mutated): acts upstream of or within, IGI with Bax (occurs in cerebellum; positively regulates neuron apoptotic process) PMID:10639175; IGI with Bax (occurs in dentate gyrus; positively regulates neuron apoptotic process) PMID:10639175; IGI with Lig4 (occurs in forebrain) PMID:16777961 | involved in, ISO
- Bag1 (BCL2-associated athanogene 1): acts upstream of or within, IDA PMID:20516211
- Bax (BCL2-associated X protein): acts upstream of or within, IGI with Atm (occurs in cerebellum; positively regulates neuron apoptotic process) PMID:10639175; IGI with Atm (occurs in dentate gyrus; positively regulates neuron apoptotic process) PMID:10639175; IMP (occurs in superior cervical ganglion; positively regulates neuron apoptotic process) PMID:10683286; IGI with Nr3c1 (occurs in dentate gyrus) PMID:10744634; 20 more | involved in, IMP PMID:27098698; IBA; IEA; ISO
- Bbc3 (BCL2 binding component 3): involved in, IMP PMID:21159964; IMP PMID:22761832
- Bcl2l11 (BCL2 like 11): acts upstream of or within, IDA (occurs in hippocampus) PMID:15231831
- Casp2 (caspase 2): involved in, IBA; ISO; IEA
- Casp3 (caspase 3): involved in, IBA; ISO; IEA
- Casp9 (caspase 9): acts upstream of or within, IMP (occurs in telencephalon; positively regulates neuron apoptotic process) PMID:11092819; IGI with Bax (occurs in nervous system; positively regulates neuron apoptotic process) PMID:11150333; IMP (occurs in nervous system; positively regulates neuron apoptotic process) PMID:11150333 | involved in, IBA
- Ccl3 (C-C motif chemokine ligand 3): involved in, IGI with Hexb PMID:15155903
- Cdk5 (cyclin dependent kinase 5): involved in, ISS; ISO
- Cdk5r1 (cyclin dependent kinase 5, regulatory subunit 1): involved in, ISS; ISO
- Ddit3 (DNA-damage inducible transcript 3): involved in, IMP (occurs in substantia nigra; occurs in dopaminergic neuron; part of cellular response to stress) PMID:16135078; IMP PMID:21159964; ISS; ISO; 1 more
- Epha7 (Eph receptor A7): acts upstream of or within, IMP (occurs in cerebral cortex; positively regulates neuron apoptotic process) PMID:15902206
- Fgfr3 (fibroblast growth factor receptor 3): acts upstream of or within, IMP (occurs in cerebral cortex; positively regulates neuron apoptotic process) PMID:15708559
- Grn (granulin): involved in, IMP PMID:23041626
- Musk (muscle, skeletal, receptor tyrosine kinase): acts upstream of or within, IMP (occurs in cranial ganglion; positively regulates neuron apoptotic process) PMID:11312299
- Nf1 (neurofibromin 1): acts upstream of or within, IGI with Hras (occurs in dorsal root ganglion; positively regulates neuron apoptotic process) PMID:10845775; IGI with Hras (occurs in trigeminal ganglion; positively regulates neuron apoptotic process) PMID:10845775; IGI with Hras (occurs in vagus ganglion; positively regulates neuron apoptotic process) PMID:10845775; IGI with Kras (occurs in dorsal root ganglion; positively regulates neuron apoptotic process) PMID:10845775; 7 more
- Nos1 (nitric oxide synthase 1, neuronal): acts upstream of, ISO
- Nr3c1 (nuclear receptor subfamily 3, group C, member 1): acts upstream of or within, IGI with Bax (occurs in dentate gyrus) PMID:10744634
- Nupr1 (nuclear protein transcription regulator 1): involved in, ISS; ISO; IEA
- Pcsk9 (proprotein convertase subtilisin/kexin type 9): involved in, ISO; IEA; ISS PMID:12552133
- Phb1 (prohibitin 1): acts upstream of, ISO
- Pmaip1 (phorbol-12-myristate-13-acetate-induced protein 1): acts upstream of or within, IMP PMID:15703398
- Rapsn (receptor-associated protein of the synapse): acts upstream of or within, IMP (occurs in cranial ganglion; positively regulates neuron apoptotic process) PMID:11312299
- Srpk2 (serine/arginine-rich protein specific kinase 2): involved in, IDA PMID:19592491
- Tfap2b (transcription factor AP-2 beta): involved in, ISS; IEA; ISO
- Tgfb2 (transforming growth factor, beta 2): involved in, ISS; IEA; ISO
- Tnf (tumor necrosis factor): involved in, IDA (part of microglial cell activation) PMID:22950459; ISO; IEA
- Trp53 (transformation related protein 53): acts upstream of or within, IDA PMID:10894779; IGI with Lig4 (occurs in cerebral cortex; positively regulates neuron apoptotic process) PMID:10911993; IMP (occurs in telencephalon; positively regulates neuron apoptotic process) PMID:11092819; IMP (occurs in telencephalon; positively regulates neuron apoptotic process) PMID:11150333; 3 more

Genes annotated directly: involved in, IBA (6):
Casp12, Casp14, Casp4, Casp7, Cflar, Mcl1

Genes annotated directly: involved in, ISO (42):
- Ager (advanced glycosylation end product-specific receptor)
- Aifm1 (apoptosis-inducing factor, mitochondrion-associated 1)
- App (amyloid beta precursor protein)
- Atf2 (activating transcription factor 2)
- Bdnf (brain derived neurotrophic factor)
- Ccr5 (C-C motif chemokine receptor 5)
- Cdc34 (cell division cycle 34)
- Cdc34b (cell division cycle 34B)
- Cdc42 (cell division cycle 42)
- Egln1 (egl-9 family hypoxia-inducible factor 1)
- Egr1 (early growth response 1)
- Fas (Fas cell surface death receptor)
- Fis1 (fission, mitochondrial 1)
- Gch1 (GTP cyclohydrolase 1)
- Grik5 (glutamate receptor, ionotropic, kainate 5 (gamma 2))
- Hdac3 (histone deacetylase 3)
- Hdac4 (histone deacetylase 4)
- Il18 (interleukin 18)
- Il1b (interleukin 1 beta)
- Kcnma1 (potassium large conductance calcium-activated channel, subfamily M, alpha member 1)
- Map2k4 (mitogen-activated protein kinase kinase 4)
- Map2k7 (mitogen-activated protein kinase kinase 7)
- Map3k11 (mitogen-activated protein kinase kinase kinase 11)
- Mapk8 (mitogen-activated protein kinase 8)
- Mtor (mechanistic target of rapamycin kinase)
- Mybl2 (Myb proto-oncogene like 2)
- Ncf2 (neutrophil cytosolic factor 2)
- Nox1 (NADPH oxidase 1)
- Nqo1 (NAD(P)H dehydrogenase, quinone 1)
- Nqo2 (N-ribosyldihydronicotinamide quinone reductase 2)
- Optn (optineurin)
- Pak3 (p21 (RAC1) activated kinase 3)
- Pin1 (peptidyl-prolyl cis/trans isomerase, NIMA-interacting 1)
- Pin1rt1 (peptidyl-prolyl cis/trans isomerase, NIMA-interacting 1, retrogene 1)
- Ppp2r2b (protein phosphatase 2, regulatory subunit B, beta)
- Ptger3 (prostaglandin E receptor 3 (subtype EP3))
- Ptprf (protein tyrosine phosphatase receptor type F)
- Rhoa (ras homolog family member A)
- Tfap2a (transcription factor AP-2, alpha)
- Tnfrsf1a (tumor necrosis factor receptor superfamily, member 1a)
- Traf7 (TNF receptor-associated factor 7)
- Ube2m (ubiquitin-conjugating enzyme E2M)

Genes annotated directly: involved in, ISO; IEA (12):
Fasl Grik2 Hrk Htr2a Itga1 Jun Lcn2 Myb Pitx3 Ptger2 Ripk1 St8sia2

Genes annotated directly: involved in, IBA; ISO (5):
- Gsk3b (glycogen synthase kinase 3 beta)
- Gsk3a (glycogen synthase kinase 3 alpha)
- Pawr (pro-apoptotic WT1 regulator)
- Casp8 (caspase 8)
- Casp6 (caspase 6)

Genes annotated directly: involved in, IEA; ISO (4):
- Prnp (prion protein)
- Foxo3 (forkhead box O3)
- Bace1 (beta-site APP cleaving enzyme 1)
- Ctnnb1 (catenin beta 1)

Complexes and other annotated entities (1):
- Caspase-1 complex: involved in, IDA PMID:14663141

Further genes annotated to more specific terms (6):
Adcy10, Ar, Fbxw7, Mmp2, Ptger4, Ptgs2

Identifier: GO:0043525
Synonyms: positive regulation of programmed cell death, neurons; up regulation of neuron apoptosis; up-regulation of neuron apoptosis; upregulation of neuron apoptosis
Parent terms: is a positive regulation of apoptotic process; is a regulation of neuron apoptotic process
Regulates: positively regulates neuron apoptotic process
Child terms with annotated genes: positive regulation of hippocampal neuron apoptotic process (5); positive regulation of oxidative stress-induced neuron intrinsic apoptotic signaling pathway (4)
